Organism: Schizosaccharomyces pombe
Source: PomBase single-locus phenotype annotations

Genes whose perturbation gives this phenotype (8):
- bpb1 (zinc finger-splicing factor Bpb1): ods3-1 (amino_acid_mutation, Not assayed or wild type, cell growth assay) PMID:17130122
- cdk9 (P-TEFb-associated cyclin-dependent protein kinase Cdk9): cdk9deltaC (partial_amino_acid_deletion, Not assayed or wild type, cell growth assay) PMID:22508988; cdk9-T212A (amino_acid_mutation, Not assayed or wild type, cell growth assay) PMID:22508988
- ell1 (RNA polymerase II transcription elongation factor Ell1): ell1delta (deletion, cell growth assay) PMID:33533152
- htb1 (histone H2B Htb1): htb1-G52D (amino_acid_mutation, Not assayed or wild type, cell growth assay) PMID:38718864; htb1-G103W (amino_acid_mutation, Not assayed or wild type, cell growth assay) PMID:38718864; htb1-P102L (amino_acid_mutation, Not assayed or wild type, cell growth assay) PMID:38718864; 2 more
- prp2 (U2 small nuclear RNA auxiliary factor small subunit, U2AF-59): ods1-2 (nucleotide_mutation, Not assayed or wild type, cell growth assay) PMID:17130122; ods1-1 (nucleotide_mutation, Not assayed or wild type, cell growth assay) PMID:17130122
- rpb1 (DNA-directed RNA polymerase II subunit Rpb1): rpb1-N494D (amino_acid_mutation, Not assayed or wild type, cell growth assay) PMID:32499400
- rpb9 (DNA-directed RNA polymerase II core subunit Rpb9): rpb9-75-113 (partial_amino_acid_deletion, Not assayed or wild type, cell growth assay) PMID:33775921; rpb9-1-32 (partial_amino_acid_deletion, Not assayed or wild type, cell growth assay) PMID:33775921; rpb9delta (deletion, cell growth assay) PMID:33775921; 1 more
- uaf2 (U2 auxiliary factor small subunit Uaf2): ods2-1 (amino_acid_mutation, Not assayed or wild type, cell growth assay) PMID:17130122

Phenotype: sensitive to mycophenolic acid
A phenotype observed in the vegetative growth phase of the life cycle in which cells show increased sensitivity to mycophenolic acid. Cells stop growing (and may die) at a concentration of mycophenolic acid that allows wild type cells to grow.
Identifier: FYPO:0003670
Synonyms: hypersensitive to mycophenolic acid; sensitive to MPA; sensitive to mycophenolic acid during vegetative growth
Parent terms: is a increased sensitivity to chemical during vegetative growth
